Organism: Mus musculus
Source: miEAA, GO Annotations indirect mature

microRNAs (34):
mmu-miR-1198-5p, mmu-miR-122-5p, mmu-miR-124-3p, mmu-miR-129-5p, mmu-miR-133a-3p, mmu-miR-15a-5p, mmu-miR-181a-5p, mmu-miR-1896, mmu-miR-190a-5p, mmu-miR-19b-3p, mmu-miR-297b-3p, mmu-miR-301b-3p, mmu-miR-3064-5p, mmu-miR-3085-3p, mmu-miR-3087-3p, mmu-miR-3113-5p, mmu-miR-3470b, mmu-miR-34b-5p, mmu-miR-362-5p, mmu-miR-425-5p, mmu-miR-466a-3p, mmu-miR-466d-3p, mmu-miR-466e-3p, mmu-miR-466f-3p, mmu-miR-466n-3p,
mmu-miR-467f, mmu-miR-467g, mmu-miR-468-3p, mmu-miR-511-5p, mmu-miR-669f-3p, mmu-miR-669m-3p, mmu-miR-679-5p, mmu-miR-758-3p, mmu-miR-9-5p

microRNA set: negative regulation of multicellular organism growth (GO:0040015)
